# Pyelonephritis

Organism: Homo sapiens
Source: DisGeNET, all sources
Class: Disease or Syndrome

Score 0.3 or more (1):
- PIM1 (Pim-1 proto-oncogene, serine/threonine kinase)

Score 0.1 to 0.3 (10):
- B2M (beta-2-microglobulin)
- BMP7 (bone morphogenetic protein 7)
- CRP (C-reactive protein)
- CYB5A (cytochrome b5 type A)
- IL3 (interleukin 3)
- HOXA13 (homeobox A13)
- CFI (complement factor I)
- XDH (xanthine dehydrogenase)
- BNC2 (basonuclin zinc finger protein 2)
- KCTD1 (potassium channel tetramerization domain containing 1)

Score below 0.1, mostly text-mined (60):
- TLR4 (toll like receptor 4)
- UMOD (uromodulin)
- CXCL8 (C-X-C motif chemokine ligand 8)
- SFTPD (surfactant protein D)
- TIMP1 (TIMP metallopeptidase inhibitor 1)
- PRADC1 (protease associated domain containing 1)
- ACP3 (acid phosphatase 3)
- ADM (adrenomedullin)
- AFA (ankyloblepharon filiforme adnatum)
- AMBP (alpha-1-microglobulin/bikunin precursor)
- APRT (adenine phosphoribosyltransferase)
- AR (androgen receptor)
- BSG (basigin (Ok blood group))
- CAT (catalase)
- COX8A (cytochrome c oxidase subunit 8A)
- DPEP1 (dipeptidase 1)
- EMP1 (epithelial membrane protein 1)
- GATA6 (GATA binding protein 6)
- CBLIF (cobalamin binding intrinsic factor)
- GLI2 (GLI family zinc finger 2)
- CXCL1 (C-X-C motif chemokine ligand 1)
- CXCL2 (C-X-C motif chemokine ligand 2)
- IL6 (interleukin 6)
- IL15 (interleukin 15)
- IRF3 (interferon regulatory factor 3)
- LCN2 (lipocalin 2)
- MFAP1 (microfibril associated protein 1)
- CXCL9 (C-X-C motif chemokine ligand 9)
- MMP9 (matrix metallopeptidase 9)
- SERPINE1 (serpin family E member 1)
- SERPINB2 (serpin family B member 2)
- REG3A (regenerating family member 3 alpha)
- SLC25A3 (solute carrier family 25 member 3)
- PTX3 (pentraxin 3)
- RBMS2 (RNA binding motif single stranded interacting protein 2)
- SCNN1G (sodium channel epithelial 1 subunit gamma)
- CCL2 (C-C motif chemokine ligand 2)
- CCL5 (C-C motif chemokine ligand 5)
- CXCL12 (C-X-C motif chemokine ligand 12)
- SELE (selectin E)
- SLC5A2 (solute carrier family 5 member 2)
- TLR1 (toll like receptor 1)
- TLR5 (toll like receptor 5)
- IL18R1 (interleukin 18 receptor 1)
- ASAP2 (ArfGAP with SH3 domain, ankyrin repeat and PH domain 2)
- PROZ (protein Z, vitamin K dependent plasma glycoprotein)
- EBI3 (Epstein-Barr virus induced 3)
- MRPS30 (mitochondrial ribosomal protein S30)
- PAPOLA (poly(A) polymerase alpha)
- PDAP1 (PDGFA associated protein 1)
- TUSC2 (tumor suppressor 2, mitochondrial calcium regulator)
- ASAP1 (ArfGAP with SH3 domain, ankyrin repeat and PH domain 1)
- VUR (Vesicoureteral reflux)
- MTPAP (mitochondrial poly(A) polymerase)
- PAPOLG (poly(A) polymerase gamma)
- WDR26 (WD repeat domain 26)
- RNASE7 (ribonuclease A family member 7)
- REG3G (regenerating family member 3 gamma)
- SFTPA1 (surfactant protein A1)
- SFTPA2 (surfactant protein A2)

UMLS: C0034186
